# inner ear epithelium

Organism: Mus musculus
Source: Alliance of Genome Resources curated wild-type expression
Aspect: anatomical structure
Further genes annotated only to more specific terms: 325

Genes expressed here (111):
- Adamtsl5 (ADAMTS-like 5): (TS24, immunohistochemistry) PMID:23010571
- Aimp1 (aminoacyl tRNA synthetase complex-interacting multifunctional protein 1): (TS24, RNA in situ) PMID:10878614
- Aldh1a1 (aldehyde dehydrogenase family 1, subfamily A1): (TS20, RNA in situ) PMID:16615129
- Aldh1a2 (aldehyde dehydrogenase family 1, subfamily A2): (TS20, RNA in situ) PMID:16615129; (TS22, RNA in situ) PMID:16615129
- Aldh1a3 (aldehyde dehydrogenase family 1, subfamily A3): (TS20, RNA in situ) PMID:16615129
- Ano1 (anoctamin 1, calcium activated chloride channel): (TS19, RNA in situ) PMID:19059364
- Ano6 (anoctamin 6): (TS26, RNA in situ) PMID:19059364
- Apaf1 (apoptotic peptidase activating factor 1): (TS20, knock-in reporter) PMID:15105372
- Atf7ip (activating transcription factor 7 interacting protein): (TS24, RNA in situ) PMID:10777215; (TS22, RNA in situ) PMID:10777215
- Barhl1 (BarH like homeobox 1): (TS24, RNA in situ) PMID:10814725
- Bcl2l1 (BCL2-like 1): (TS19, immunohistochemistry) PMID:15105372; (TS20, immunohistochemistry) PMID:15105372; 1 more
- Bmp4 (bone morphogenetic protein 4): (TS17, RNA in situ) PMID:12913075
- Bmp7 (bone morphogenetic protein 7): (TS22, RNA in situ) PMID:7605753
- Boc (BOC cell adhesion associated, oncogene regulated): (TS21, RNA in situ) PMID:11891987
- Bsg (basigin): (TS21, RNA in situ) PMID:9639355
- Btd (biotinidase): (TS20, immunohistochemistry) PMID:16107307; (TS25, immunohistochemistry) PMID:16107307; 1 more
- Ca11 (carbonic anhydrase 11): (TS28, RNA in situ) PMID:23233153
- Calb2 (calbindin 2): (TS27, immunohistochemistry) PMID:20856818
- Cdh1 (cadherin 1): (TS26, RNA in situ) PMID:18353863
- Cdh23 (cadherin related 23 (otocadherin)): (TS28, RNA in situ) PMID:11138008
- Cdon (cell adhesion associated, oncogene regulated): (TS20, RNA in situ) PMID:29139542; (TS25, RNA in situ) PMID:10974670
- Chd7 (chromodomain helicase DNA binding protein 7): (TS20, RNA in situ) PMID:16207732; (TS22, RNA in situ) PMID:16207732
- Cln3 (CLN3 lysosomal/endosomal transmembrane protein, battenin): (TS22, RNA in situ) PMID:25303899
- Cln5 (ceroid-lipofuscinosis, neuronal 5): (TS22, RNA in situ) PMID:25303899
- Clu (clusterin): (TS22, RNA in situ) PMID:8354695; (TS24, RNA in situ) PMID:8354695; 1 more
- Col2a1 (collagen, type II, alpha 1): (TS25, RNA in situ) PMID:9119111; (TS19, RNA in situ) PMID:9119111; 1 more
- Crabp1 (cellular retinoic acid binding protein I): (TS22, RNA in situ) PMID:1966045
- Dach1 (dachshund family transcription factor 1): (TS20, immunohistochemistry) PMID:11543628
- Dlx5 (distal-less homeobox 5): (TS17, RNA in situ) PMID:25178196
- Epha7 (Eph receptor A7): (TS25, RNA in situ) PMID:8750872
- Erbb3 (erb-b2 receptor tyrosine kinase 3): (TS26, RNA in situ) PMID:9342050; (TS23, RNA in situ) PMID:9342050
- Erbb4 (erb-b2 receptor tyrosine kinase 4): (TS20, RNA in situ) PMID:9342050
- Eya1 (EYA transcriptional coactivator and phosphatase 1): (TS22, RNA in situ) PMID:20956555
- Fgf10 (fibroblast growth factor 10): (TS19, RNA in situ) PMID:16806848; (TS20, RNA in situ) PMID:16806848
- Fgfr2 (fibroblast growth factor receptor 2): (TS19, RNA in situ) PMID:16806848; (TS22, RNA in situ) PMID:7655084; 1 more
- Foxo1 (forkhead box O1): (TS19, knock-in reporter) PMID:21397048
- Fstl1 (follistatin-like 1): (TS20, RNA in situ) PMID:17129766
- Fut4 (fucosyltransferase 4): (TS20, immunohistochemistry) PMID:8593669
- Gaa (glucosidase, alpha, acid): (TS24, RNA in situ) PMID:10233847
- Gas1 (growth arrest specific 1): (TS20, RNA in situ) PMID:29139542
- Gata3 (GATA binding protein 3): (TS19, immunohistochemistry) PMID:15003631; (TS19, immunohistochemistry) PMID:11793341; 1 more
- Gbx2 (gastrulation brain homeobox 2): (TS19, RNA in situ) PMID:8601031
- Gjb2 (gap junction protein, beta 2): (TS26, RNA in situ) PMID:18353863
- Gpx3 (glutathione peroxidase 3): (TS21, RNA in situ) PMID:21948268; (TS25, immunohistochemistry) PMID:21948268; 10 more
- Grb7 (growth factor receptor bound protein 7): (TS22, immunohistochemistry) PMID:39343875
- Hes3 (hes family bHLH transcription factor 3): (TS22, RNA in situ) PMID:9152013; (TS20, RNA in situ) PMID:9152013
- Htra1 (HtrA serine peptidase 1): (TS20, immunohistochemistry) PMID:15557215
- Id2 (inhibitor of DNA binding 2): (TS20, RNA in situ) PMID:7637581
- Itgb4 (integrin beta 4): (TS20, immunohistochemistry) PMID:11891657
- Jag1 (jagged 1): (TS23, RNA in situ) PMID:9858718; (TS27, RNA in situ) PMID:9858718
- Lfng (LFNG O-fucosylpeptide 3-beta-N-acetylglucosaminyltransferase): (TS17, RNA in situ) PMID:25178196
- Lrig2 (leucine-rich repeats and immunoglobulin-like domains 2): (TS20, knock-in reporter) PMID:24086156; (TS24, knock-in reporter) PMID:24086156
- Lum (lumican): (TS25, RNA in situ) PMID:15031101
- Map3k5 (mitogen-activated protein kinase kinase kinase 5): (TS19, RNA in situ) PMID:17602894
- Mdk (midkine): (TS24, immunohistochemistry) PMID:7867507; (TS22, immunohistochemistry) PMID:7867507
- Meis2 (Meis homeobox 2): (TS19, RNA in situ) PMID:9337137
- Mir182 (microRNA 182): (TS23, RNA in situ) PMID:20467336; (TS24, RNA in situ) PMID:21360794
- Mir194-1 (microRNA 194-1): (TS23, RNA in situ) PMID:28941704
- Mir194-2 (microRNA 194-2): (TS23, RNA in situ) PMID:28941704
- Mir376b (microRNA 376b): (TS25, RNA in situ) PMID:23136997
- Mirc35hg (microRNA cluster 35, host gene): (TS28, knock-in reporter) PMID:23341629
- Mycl (Mycl proto-oncogene, bHLH transcription factor): (TS22, RNA in situ) PMID:21448975; (TS27, RNA in situ) PMID:21448975
- Mycn (Mycn proto-oncogene, bHLH transcription factor): (TS20, RNA in situ) PMID:21448975; (TS27, RNA in situ) PMID:21448975
- Myh10 (myosin, heavy polypeptide 10, non-muscle): (TS24, immunohistochemistry) PMID:14594953
- Myh9 (myosin, heavy polypeptide 9, non-muscle): (TS24, immunohistochemistry) PMID:14594953
- Nefm (neurofilament, medium polypeptide): (TS21, immunohistochemistry) PMID:15084464
- Ngf (nerve growth factor): (TS21, immunohistochemistry) PMID:8907554
- Nhs (NHS actin remodeling regulator): (TS22, immunohistochemistry) PMID:19447104
- Notch1 (notch 1): (TS27, RNA in situ) PMID:9858718; (TS23, RNA in situ) PMID:9858718
- Npnt (nephronectin): (TS22, immunohistochemistry) PMID:11470831
- Nr2c2 (nuclear receptor subfamily 2, group C, member 2): (TS18, RNA in situ) PMID:9694834; (TS24, RNA in situ) PMID:9006963; 1 more
- Ntf3 (neurotrophin 3): (TS20, immunohistochemistry) PMID:18438927
- Ntn1 (netrin 1): (TS19, RNA in situ) PMID:15105372
- Ntrk3 (neurotrophic tyrosine kinase, receptor, type 3): (TS20, immunohistochemistry) PMID:18438927
- Olig1 (oligodendrocyte transcription factor 1): (TS19, RNA in situ) PMID:25778822
- Ostf1 (osteoclast stimulating factor 1): (TS22, knock-in reporter) PMID:28936620
- Otol1 (otolin 1): (TS27, immunohistochemistry) PMID:20856818
- Pax2 (paired box 2): (TS15, RNA in situ) PMID:25178196; (TS21, RNA in situ) PMID:23606270; 6 more
- Pdgfa (platelet derived growth factor, alpha): (TS22, knock-in reporter) PMID:25166724
- Pdgfc (platelet-derived growth factor, C polypeptide): (TS22, RNA in situ) PMID:10960785
- Plpp3 (phospholipid phosphatase 3): (TS14, knock-in reporter) PMID:19123136
- Ptn (pleiotrophin): (TS22, immunohistochemistry) PMID:7867507
- Rara (retinoic acid receptor, alpha): (TS20, RNA in situ) PMID:12464434
- Rarb (retinoic acid receptor, beta): (TS20, RNA in situ) PMID:12464434
- Rbck1 (RanBP-type and C3HC4-type zinc finger containing 1): (TS22, RNA in situ) PMID:20956555
- Rbp1 (retinol binding protein 1, cellular): (TS22, RNA in situ) PMID:1966045
- Rdh10 (retinol dehydrogenase 10 (all-trans)): (TS20, RNA in situ) PMID:18399539
- Rgs11 (regulator of G-protein signaling 11): (TS23, RNA in situ) PMID:21267068
- Rxrg (retinoid X receptor gamma): (TS22, RNA in situ) PMID:9682978; (TS19, RNA in situ) PMID:8199055
- Selenop (selenoprotein P): (TS24, RNA in situ) PMID:18956332
- Sharpin (SHANK-associated RH domain interacting protein): (TS22, RNA in situ) PMID:20956555
- Smarcad1 (SNF2 related chromatin remodeling ATPase with DExD box 1): (TS26, RNA in situ) PMID:1489724; (TS26, knock-in reporter) PMID:1489724
- Sod1 (superoxide dismutase 1, soluble): (TS23, immunohistochemistry) PMID:18716442; (TS22, immunohistochemistry) PMID:18716442; 3 more
- Sod2 (superoxide dismutase 2, mitochondrial): (TS24, RNA in situ) PMID:21710439; (TS23, RNA in situ) PMID:21710439; 7 more
- Sox10 (SRY (sex determining region Y)-box 10): (TS19, knock-in reporter) PMID:23684581
- Sox2 (SRY (sex determining region Y)-box 2): (TS19, immunohistochemistry) PMID:25778822
- Sox9 (SRY (sex determining region Y)-box 9): (TS22, immunohistochemistry) PMID:19427409; (TS20, immunohistochemistry) PMID:19427409; 1 more
- Stra6 (stimulated by retinoic acid gene 6): (TS19, RNA in situ) PMID:9203140; (TS24, RNA in situ) PMID:9203140
- Tbx1 (T-box 1): (TS17, RNA in situ) PMID:25178196; (TS15, RNA in situ) PMID:25178196
- Tbx2 (T-box 2): (TS20, RNA in situ) PMID:8853987
- Tead3 (TEA domain family member 3): (TS23, RNA in situ) PMID:9671946
- Tgfb2 (transforming growth factor, beta 2): (TS21, RNA in situ) PMID:15031101
- Tgfbr1 (transforming growth factor, beta receptor I): (TS21, immunohistochemistry) PMID:7641785
- Tia1 (cytotoxic granule-associated RNA binding protein 1): (TS26, RNA in situ) PMID:8759725; (TS22, RNA in situ) PMID:8759725; 1 more
- Tjp1 (tight junction protein 1): (TS22, immunohistochemistry) PMID:19447104
- Tmod1 (tropomodulin 1): (TS20, RNA in situ) PMID:7851652
- Tpp1 (tripeptidyl peptidase I): (TS22, RNA in situ) PMID:25303899
- Wnt7a (WNT family member 7A): (TS27, RNA in situ) PMID:12702652
- Wwox (WW domain-containing oxidoreductase): (TS25, immunohistochemistry) PMID:15026124
- Zbtb16 (zinc finger and BTB domain containing 16): (TS20, RNA in situ) PMID:7623123
- Zfp704 (zinc finger protein 704): (TS19, knock-in reporter) PMID:17693064

Identifier: EMAPA:32883
Parent terms: is a ear epithelium; part of inner ear
Child terms with annotated genes: otic placode epithelium (14); otic pit epithelium (9); otocyst epithelium (71); endolymphatic appendage epithelium (6); saccule epithelium (55); utricle epithelium (78); endolymphatic sac epithelium (7); labyrinth epithelium (6); endolymphatic duct epithelium (4); semicircular canal epithelium (60); vestibular component epithelium (42); cochlea epithelium (276); vestibular epithelium (19)
